# EGR2 (early growth response 2)

Organism: Homo sapiens
Source: ChEA3, GTEx co-expression library
Content: the 300 genes whose expression follows the factor's most closely across GTEx samples

Co-expressed genes (300):
CLDN19, BIRC7, PLEKHA4, PRX, BMP8B, NCMAP, PMP22, CNTF, DRP2, OR6B2, KIF19, GAS2L3, EGFL8, MIA, ARHGAP19, DCLK3, DHH, NEK1, OR6B3, FMNL3, CDH19, SFRP5, ANGPTL7, MPZ, LCTL,
FOXD3-AS1, PTPDC1, SLC25A48, SPTBN5, APOD, LMO7DN, SEMA4C, KANK4, FOXD3, SERPINB9, NGFR, LGI4, WNT6, IL17B, LINC02529, CHL1-AS1, AHR, SORCS1, SHC4, ZDHHC8, AHNAK, ITGB8, ARHGEF10, LMTK1, GLI1,
ITGA6, PAPLN, SMCO3, SLC2A1, SOX10, COL28A1, ITGB4, FRMD8, EMILIN3, CASKIN2, LMO7DN-IT1, TMEM215, CLDN20, TMPRSS5, USP53, HSPA12A, SECISBP2L, EBF2, PRRG3, SEMA3B, GJC3, ST6GALNAC2, EGR3, PRICKLE1, ABCA8,
EPB41L2, IL34, ENTPD2, KCNK12, INF2, SEMA5A, SCN7A, PDGFRL, FGFBP2, ABCA10, IGFBP6, THSD7A, AFAP1L2, FLNB, PRIMA1, IL9, SBSPON, POU3F1, LINC01028, COL6A4P1, RHBDF1, KLRG2, CHL1-AS2, VIT, ARHGAP39,
VWA1, FGF4, CAHM, CLCN2, ADCY3, EXTL1, FIGN, LINC00462, NDRG1, STARD13, WDR86, ARHGAP31-AS1, PLEKHG7, BCL2, EHBP1, TLDC2, KLF6, GFRA3, PDZD2, MICALL2, MATN2, CHEK2, EGR1, KCTD11, SRSF3,
MIR657, INSC, RDH10-AS1, MIDEAS, ARHGAP31, PLEC, TAX1BP3, EXOSC10, RGS1, NR4A1, LTBP4, GRIK3, SAMHD1, ITPR3, BTAF1, CDH7, MEOX2, UTRN, LINC02567, SYT10, RTKN, CHL1, SPRY2, FER, PROS1,
MACC1-AS1, PLLP, PLEKHG2, SPHK1, FOXD2, PTPRU, CYP1B1, CYB5R2, OR2AT4, FIBIN, NRBP2, ARHGAP42, TRPV3, TET1, ZMAT1, LRRC8B, ABCA9, PTPN13, PLAG1, MATN3, LINC01473, MAPK8IP1, PI4KB, PHLDA3, PODN,
ERF, ARHGEF37, AURKB, CYP4B1, SPTBN1, DDX11-AS1, MAP3K11, JUN, TMEM198B, PHLDB1, ALMS1-IT1, MFAP5, RFTN1, HMGXB3, FAM180B, SPARC, CDO1, ITPRID2, ADGRD1, SFSWAP, SHH, GPR137B, SH3PXD2A, TSC22D3, ABCA6,
LMNA, DKK2, FZD1, SWAP70, LHFPL6, NRIP2, GPC3, DHX15, PER1, GON4L, LGI2, PTPN9, OR7E47P, ATF3, VIM, IER2, NES, WSB1, SH3TC2, KLF9, PLSCR4, ERBB2, GLDN, SH3TC2-DT, TIPARP,
NAB1, EFS, IL1RAPL1, DPYD-AS1, PTPN21, CYP2W1, VPS13C, UACA, GNRH1, PLEKHA7, PODNL1, TRA2B, MKKS, RHOJ, RBMS3, SH3D19, LINC02242, EBLN2, ZFP36, RDH10, DELEC1, RASSF1, SFRP4, IP6K2, CADM4,
DCUN1D3, EFNB1, TJP1, KMT2E, H3-3B, BICD1, ZNF736, JUNB, INO80D, ARL13B, ZBTB37, ADD3, U2SURP, MXRA8, MLIP, CTNNA1, PTGFR, SS18, PRRG4, UBE2L3, SLFN11, PPP1R15A, EML3, PUF60, SNHG15,
TRAF1, EVC, CSRNP1, THAP9-AS1, BEST1, MTR, PTPRS, ANKRD36B, JUND, SFPQ, SLC44A2, TGIF2, GFER, LAMA3, A4GALT, PIK3R1, ENTHD1, PTCH1, DACT1, FIZ1, SAP30BP, GSN, FIGNL2, HBEGF, SERAC1
